# TMC6

Organism: Homo sapiens
Source: Harmonizome dataset Pathway Commons Protein-Protein Interactions
Set type: interacting protein
Association: protein-protein associations from low-throughput or high-throughput protein-protein interaction data
Measurement: association by data aggregation

transmembrane channel-like 6. Epidermodysplasia verruciformis (EV) is an autosomal recessive dermatosis characterized by abnormal susceptibility to human papillomaviruses (HPVs) and a high rate of progression to squamous cell carcinoma on sun-exposed skin. EV is caused by mutations in either of two adjacent genes located on chromosome 17q25.3. Both of these genes encode integral membrane proteins that localize to the endoplasmic reticulum and are predicted to form transmembrane channels. This gene encodes a transmembrane channel-like protein with 10 transmembrane domains and 2 leucine zipper motifs. [provided by RefSeq, Jul 2008] (NCBI Entrez Gene Database, 11322)

Genes (2):
UBC, ZDHHC17

Link: http://www.ncbi.nlm.nih.gov/gene/11322
